# cholesterol efflux

Organism: Danio rerio
Source: Gene Ontology annotations
Aspect: biological process
Evidence codes: IBA biological aspect of ancestor; IEA electronic annotation; ISS sequence or structural similarity

The directed movement of cholesterol, cholest-5-en-3-beta-ol, out of a cell or organelle.

Genes annotated directly (3):
- apoa1a (apolipoprotein A1a): acts upstream of or within, ISS | involved in, IBA
- apoeb (apolipoprotein Eb): involved in, ISS; IBA
- abcg4a (ATP binding cassette subfamily G member 4a): involved in, IBA; IEA

Genes annotated directly: involved in, IBA (6):
- zgc:162608 (zgc:162608)
- scarb1 (scavenger receptor class B, member 1)
- apoa1b (apolipoprotein A1b)
- npc2.1 (NPC intracellular cholesterol transporter 2, tandem duplicate 1)
- soat1 (sterol O-acyltransferase 1)
- abca7 (ATP binding cassette subfamily A member 7)

Identifier: GO:0033344
Synonyms: cholesterol export
Parent terms: is a cholesterol transport
